Organism: Mus musculus
Source: Mouse Genome Informatics, Mammalian Phenotype annotations of single-gene genotypes

Genes whose perturbation gives this phenotype (3):
- Aqp4 (aquaporin 4): Aqp4<tm1Ask>/Aqp4<tm1Ask> PMID:15557457
- Dmd (dystrophin, muscular dystrophy): Dmd<tm1Ndl>/Dmd<tm1Ndl> PMID:12812982
- Cbs (cystathionine beta-synthase): Cbs<tm1Unc>/Cbs<+> PMID:25016930

Phenotype: retina ischemia
inadequate blood flow to the retina usually due to functional constriction or obstruction of a blood vessel
Identifier: MP:0006190
Synonyms: retina ischaemia; retinal ischaemia; retinal ischemia
Parent terms: is a abnormal eye physiology
